GO term: bis(5'-adenosyl)-pentaphosphatase activity
Species: Saccharomyces cerevisiae S288C
Database: Gene Ontology annotations
Description: Catalysis of the reaction: P1-P6-bis(5'-adenosyl) pentaphosphate + H2O = AMP + adenosine 5'-tetraphosphate.
Identifier: GO:0034432
Synonyms: AP(5)A hydrolase activity; AP-5-A hydrolase activity; AP5A hydrolase activity; Ap5a pyrophosphohydrolase activity; diadenosine 5',5'''-P1,P6-pentaphosphate hydrolase activity
Parent terms: is a pyrophosphatase activity
Aspect: molecular function
Evidence codes: IDA direct assay

Genes annotated directly (1):
- DDP1 (polyphosphatase DDP1): enables, IDA PMID:10085096; IDA PMID:9450008
